Organism: Homo sapiens
Source: Harmonizome dataset HMDB Metabolites of Enzymes
Set type: metabolite
Association: protein-metabolite associations by manual literature curation
Measurement: association by literature curation

Genes (26):
PNLIPRP3, DGAT2, LIPE, GPAT3, LIPF, MTTP, PNLIP, CEL, MOGAT2, CES1, PNPLA3, MOGAT3, LIPC, PLB1, APOC2, PLIN4, LIPG, MGLL, P4HB, PNLIPRP1, MOGAT1, PNPLA4, PNLIPRP2, DGAT1, LPL,
PNPLA2

Set: TG(18:2(9Z,12Z)/18:2(9Z,12Z)/20:3(8Z,11Z,14Z))[iso3]
Link: http://www.hmdb.ca/metabolites/HMDB10492
